# ZSCAN5A (zinc finger and SCAN domain containing 5A)

Organism: Homo sapiens
Source: ChEA3 tissue library, liver
Content: genes co-expressed with the factor in samples of this tissue

Co-expressed genes (300):
COL19A1, ZNF969P, OAZ3, PRIM2, SUGT1P3, GAN, ATCAY, CH17-270A2.2, RP3-449O17.1, SLC25A51, ZNF267, DCP1A, ZNF19, RP11-252A24.2, SETMAR, RP11-381O7.3, ARMH4, RGS9, RP11-551L14.4, C3orf86P, RPL23AP53, MED6, VDAC1P8, ZNF778, EFCAB11,
SYNJ2BP-COX16, NOL10, SLC38A6, LINC00680, SUGT1, CD99P1, RP11-1223D19.2, UBE2Q2P16, RPL23AP87, ERCC4, TPTE2P2, DNAAF4, SCG3, UCHL3, FER1L5, MRPS31P5, SRP54-AS1, ALG10, SNUPN, TSTD3P, GJA9, FBXL13, RP11-497H16.7, CCDC192, SLC71A3P,
ALG1L2, ERICH6, RPS4XP16, RBBP4P2, TIMM23B, RP3-454G6.2, EMG1, RP11-58E21.1, ARHGAP11B, AC093642.5, SEPTIN7P6, RPL13AP6, LINC00674, PPP1R2P1, LRRC74BNL, FAM86EP, INSL6, RP11-403F21.4, AC002429.5, NKAPP1, PARGP1, CENPN, RSU1P2, ZC3H12B, CHMP4A,
METTL6, PKD1L3, AC156455.2, AC129778.2, RP5-1099D15.1, SHQ1, Z97634.3, RP11-52B19.10, CCDC32, CR848007.2, AC025335.1, DUSP19, CC2D2B, ATE1OSP, DNAJB13, FAM187B2P, PRPF18, LRRC7, TPTE2P5, ZNRF2P2, CSPG4P5, CTD-2026D20.3, AC144568.4, RP11-206L10.8, SENP8,
RIOX1, AC092835.2, UBE2Q2P1, KIF27, RPL13AP7, HLA-L, RP11-96L14.7, SLC30A5, COX7BP2, AC004381.8, BMS1P4, MATN1, CA5B, RP11-55J15.2, RP11-295H24.3, RP13-726E6.2, ANKRD7, VMA12, RPL7P42, AC000095.12, PAX9, FAM74A4, RP11-195F19.5, ZNF718, ZNF566,
RP11-553K23.2, UBE2Q2P2, KIF9, CTC-250P20.2, OBI1, CSNK1G1, MISFA, NPPA, MRPS31P4, CSPG4P11, MBLAC1, RPS10P16, LINC03124, SUGT1P1, RP11-15H20.8, RP11-100G15.12, CTD-2547E10.6, AC006116.20, RP11-727A23.1, RPL13AP25, HNRNPCP2, AC016582.2, MRPL35P2, RP11-885B4.2, ZNF286B,
AC241377.1, FAM86HP, CHRNB2, STRIP1, PPP1R2, RRN3P2, CHFR, OR7E126P, EEF1DP2, H1-12P, BRD3OS, SVOP, ULK4P2, CTD-2207L17.1, WASHC2FP, CEP164P1, CCDC180, MED28P7, RP3-465N24.5, GTF2IP7, GHRL, CHRNA5, SEPTIN14P19, RPL13P6, AC092798.2,
ANKRD20A17P, RP11-475I24.9, LRTM3, XXBAC-BPG32J3.20, API5P2, SPTLC1P1, MED27, GNRHR, MIPEPP3, ERCC8, SERGEF, ADIPOQ, RP11-274B21.13, PTCHD3P1, NT5C1B, ABHD16A, H3-7, WASHC2EP, RP11-212P7.1, WDR89, CLDN34, RPL23AP34, RP11-6B6.3, LILRA3, RP11-343C2.9,
RP11-17M15.2, GPN1, BMS1P2, TMED11P, RP11-611O2.3, GPR79P, RPL23AP51, RP11-343C2.7, RP11-643G16.4, SUZ12P1, AC093724.2, AC018804.6, MUC22, CFAP99, ADAD2, MRPL35P3, AC007389.1, BMS1P7, RP11-23J9.7, XX-CR54.1, NUPR2, LMAN1L, DNM1P51, RP11-478C6.2, PTMAP2,
RP11-403I13.4, RP11-74M13.5, BP-2171C21.2, AC025263.3, PCBP2P1, RP11-741G21.1, HNRNPA1P7, RP4-777O23.3, RP11-260N14.1, LIAT1, ADRB3, ZNF883, RP5-1065J22.4, AC005779.2, RPSAP41, ENPP7P4, C10orf143, HCG27, HAPSTR1, NCOR1P1, AP002884.2, RP11-303G3.6, ZFP92, TMEM231, RP11-763B22.3,
RP11-686G8.1, SMG1P6, LRP2BP, RP11-27I1.4, GLUD1P3, RP11-848P1.9, STXBP4, LRRC8B, RP11-353N4.5, ST13P5, RP11-340E6.1, RP11-123K3.4, C3orf38, RP11-697N18.3, RP11-58C22.1, NOL12, SIGLEC22P, RP11-495P10.10, ST3GAL1P1, BMS1P21, ZNF705EP, RP11-467J12.4, CASP8AP2, MYOT, ANKRD20A5P,
RP11-157L3.6, NUS1P2, FAM184B, RP11-407P15.1, RP5-937E21.8, TSSK1B, HMGN2P35, RP11-104G3.2, AL365273.1, ADAM20P1, FBXL22, UBE2L2, PTENP1, FAM25A, FAM25BP, FADS2B, AC007228.8, RP11-74C1.2, ENPP7P1, SCAMP1, RP11-848G14.2, CTD-2285G11.1, ASB15, HMGN2P27, SPINK7
